detection of calcium ion
Canis lupus familiaris, Gene Ontology annotations

The series of events in which a calcium ion stimulus is received by a cell and converted into a molecular signal.

Identifier: GO:0005513
Synonyms: Ca2+ ion detection; calcium ion detection; calcium ion sensing; detection of Ca2+ ion
Parent terms: is a detection of chemical stimulus; is a response to calcium ion
Aspect: biological process
Evidence codes: IBA biological aspect of ancestor; IEA electronic annotation

Genes annotated directly (7):
- A0A8I3PNY6: involved in, IBA
- CASR (calcium sensing receptor): involved in, IEA
- KCNMB1 (potassium calcium-activated channel subfamily M regulatory beta subunit 1): involved in, IBA; IEA
- KCNMB2 (potassium calcium-activated channel subfamily M regulatory beta subunit 2): involved in, IEA
- KCNMB3 (potassium calcium-activated channel subfamily M regulatory beta subunit 3): involved in, IBA; IEA
- KCNMB4 (potassium calcium-activated channel subfamily M regulatory beta subunit 4): involved in, IBA; IEA
- RYR2 (ryanodine receptor 2): involved in, IEA
